Phenotype: increased size of the neural tube
Species: Xenopus laevis
Database: Xenbase phenotype annotations
Description: An increase in the size of the neural tube.
Identifier: XPO:0103387
Synonyms: enlarged neural tube

Genes whose perturbation gives this phenotype (2):
- numbl.L (numb homolog-like L homeolog): mRNA injection PMID:24125469
- numbl.S (numb homolog-like S homeolog): mRNA injection PMID:24125469
